GO term: histidyl-tRNA aminoacylation
Species: Drosophila melanogaster
Database: Gene Ontology annotations
Description: The process of coupling histidine to histidyl-tRNA, catalyzed by histidyl-tRNA synthetase. The histidyl-tRNA synthetase is a class-II synthetase. The activated amino acid is transferred to the 3''-OH group of a histidine-accetping tRNA.
Identifier: GO:0006427
Parent terms: is a tRNA aminoacylation for protein translation
Aspect: biological process
Evidence codes: IBA biological aspect of ancestor; IEA electronic annotation; TAS traceable author statement

Genes annotated directly (1):
- HisRS (Histidyl-tRNA synthetase): involved in, TAS PMID:26761199; IEA; IBA
